GPLD1 (Homo sapiens): relations recorded in curated interaction databases

GPLD1 interacts with ALPP (HPRD) [PMID 11938765]; APOA1 (BioGRID/HPRD) [PMID 11254757]; APOA4 (BioGRID/HPRD) [PMID 11254757]; CD55 (HPRD) [PMID 7512501]; EGLN1 (BioGRID) [PMID 26680696]; GM2A (HPRD) [PMID 10752311]; HIF1A (BioGRID) [PMID 26680696]; PTDSS1 (BioGRID) [PMID 33961781]; TAFA4 (IntAct/BioGRID) [PMID 28514442, 33961781]; VHL (BioGRID) [PMID 26680696].